Organism: Homo sapiens
Source: Harmonizome dataset PFOCR Pathway Figure Associations 2024
Set type: pathway
Association: protein-pathway associations extracted from figures in published literature
Measurement: association by literature curation

Genes (7):
AGR2 ATOH1 EGF EGFR GFI1 MUC2 SPDEF

Gene set: PMC10685161__F2
Role of AGR2 as a critical regulator of maintaining intestinal barrier function by affecting the intestinal goblet cell differentiation, maturation, and secretion of MUC2 (Pathway Figure Optical Character Recognition, )
Study: PMC10685161
Link: https://pfocr.wikipathways.org/figures/PMC10685161__F2.html
